Presynaptic density protein 95 (DLG4)
Therapeutic Target Database, clinical trial target

Gene: DLG4
Synonyms: Synapse-associated protein 90; SAP90; SAP-90; Postsynaptic density-95; Postsynaptic density protein 95; PSD95; PSD-95; Disks large homolog 4; Discs, large homolog 4
Class: Ezrin/radixin/moesin-binding phosphoprotein 50
Function: Required for synaptic plasticity associated with NMDA receptor signaling. Overexpression or depletion of DLG4 changes the ratio of excitatory to inhibitory synapses in hippocampal neurons. May reduce the amplitude of ASIC3 acid-evoked currents by retaining the channel intracellularly. May regulate the intracellular trafficking of ADR1B. Also regulates AMPA-type glutamate receptor (AMPAR) immobilization at postsynaptic density keeping the channels in an activated state in the presence of glutamate and preventing synaptic depression. Interacts with the cytoplasmic tail of NMDA receptor subunits and shaker-type potassium channels.

Drugs by highest clinical status
Phase 3: Tat-NR2B9c (inhibitor)
Investigative: KSG-YEKLSSIESDV (inhibitor); N-(3,4-Difluorophenyl)propyl-ETAV (inhibitor); N-Propyl-ETAV (inhibitor); N-Phenylethyl-ETAV (inhibitor); N-Cyclohexylmethyl-ETAV (inhibitor); FETAV (inhibitor); N-Butyl-ETAV (inhibitor); N-Methyl-ETAV (inhibitor); YGRKKRRQRRR-KLSSIESDV (inhibitor); N-Phenylpropyl-ETAV (inhibitor); N-Benzyl-ETAV (inhibitor); N-Ethyl-ETAV (inhibitor); N-(3,4-Dichlorophenyl)propyl-ETAV (inhibitor); N-Cyclohexylethyl-ETAV (inhibitor); N-(Naphthalene-2-yl)ethyl-ETAV (inhibitor); KSG-LDTKNYKQTSV (inhibitor); Guanosine-5'-Monophosphate (inhibitor); 2-Methyl-2,4-Pentanediol (inhibitor)
